Organism: Mus musculus
Source: CellMarker 2.0
Tissue: Lymph
Condition: normal

Marker genes (5):
- Cd68 (CD68 antigen): experiment (PMID 32673538)
- Adgre1 (adhesion G protein-coupled receptor E1): experiment (PMID 32673538)
- Cxcr1 (C-X-C motif chemokine receptor 1): experiment (PMID 32673538)
- Itgam (integrin alpha M): reported as Cd11b; experiment (PMID 32673538)
- Trem2 (triggering receptor expressed on myeloid cells 2): experiment (PMID 32673538)

Cell type: Myeloid cell, Lymph
Cell Ontology: CL:0000763
Papers: Meta-Analysis of Leukocyte Diversity in Atherosclerotic Mouse Aortas. Circulation research 2020 (PMID 32673538)
